Carcinoma, Non-Small-Cell Lung
Homo sapiens, Harmonizome dataset CTD Gene-Disease Associations

Link: http://ctdbase.org/detail.go?type=disease&acc=MESH:D002289
Set type: disease
Association: gene-disease associations by manual literature curation
Measurement: association by literature curation

Genes (586):
PPIA, SLC34A2, FOXO3, FHIT, ENO2, PGAM1, GSTM2, MIR29A, MMP1, MMP9, RRAD, PRAME, IL10, TERT, AVEN, CLPTM1L, PTHLH, PRR13, UCHL1, RRM1, MXRA5, ITGB1, ABCB1, MMP11, PXN,
CHGA, LGALS1, GSTP1, FOXM1, SOD2, CERT1, PHLDA2, EGFR, ADAMTS1, TGFA, KEAP1, MIR145, CST6, NDRG1, RB1, GCLC, PLBD1, CD9, ALK, CHFR, SELENOS, MIR30C1, CASP8, DAPK1, MET,
AXL, CYP2E1, ERCC1, PYCARD, CDH13, MIR1246, RECK, APC, KRAS, NFE2L2, RAF1, ROS1, ATF3, OXTR, NNAT, FGFR1, HES1, CXCL8, OSMR, BIRC5, RHEB, VEGFA, SDC4, NQO1, KIF5B,
MT3, STAT3, IL6R, KDM1A, SYP, ENO1, MDM2, RASSF1, CD74, DUSP3, GIPR, NOTCH3, MIR126, CORO1C, CYLD, FGF9, MIR638, CAT, CSF3, NCOA3, TP53, FASLG, PRDX1, AREG, RBM7,
CDKN2A, AKR1C1, EML4, CDKN1A, CCNB1, CASP3, TNFRSF10B, FAS, H2AX, CDKN1B, BID, ERBB2, BCL2, CCND1, PARP1, XIAP, ABCG2, CASP9, CASP7, TNFSF10, BIRC2, BCL2L1, CFLAR, PLAU, INSIG1,
FGF2, BAK1, BAX, MAPK1, NFKBIA, RELA, MYC, CDK1, MAPK3, MAPK8, TOP2A, AKT1, DDIT3, BRCA1, MCL1, TNFRSF10A, PTGS2, MAP2K1, IL6, BCL2L11, CTNNB1, CCNA2, CYCS, NFKB1, KLK3,
TYMS, GADD45A, SERPINB2, CDH1, ABCC1, SP1, IFITM1, EGF, MAPK14, JUN, BIRC3, XRCC5, MPO, E2F1, CHEK1, GSK3B, CASP6, CDC25C, PMAIP1, APAF1, THBS1, TYMP, PCNA, CDC6, CDK2,
EGR1, PRKCD, DPYD, TXNIP, PPP1R15A, GPX3, ERBB3, ABCC2, CCL2, TCF7L2, CCNE1, TFAP2A, CASP2, SERPINE1, CD44, UNG, GDF15, IL18, BAD, ITGAV, RAD51, EPO, BBC3, ICAM1, HRAS,
TP53INP1, CEBPB, UBE2C, BCL2L2, RRM2, TNF, CCND3, VCAM1, CHEK2, PECAM1, RBM17, TNFRSF1A, SKP2, IKBKB, F3, PTGS1, MGMT, CCN2, TEK, TGFB1, PTEN, CYP3A4, PTGES, BUB1B, CCNG2,
UGT1A1, VCAN, HDAC1, SCD, ODC1, MCM7, PROM1, GPX1, PRC1, MCM2, CCNB2, IL1B, AURKA, HSPB1, MTOR, PRKDC, SERPINB5, EPCAM, MBP, EIF4EBP1, HMGB1, MAGEA6, MAGEA12, ASS1, HIF1A,
CENPF, BIRC7, TOP1, CXCR4, TRAF2, FDFT1, MKI67, AKT2, TMPO, ABCC5, IL1A, CDC25A, TMEM97, DKK1, TRAF1, ATM, MX1, HBEGF, FN1, MALAT1, ECH1, DDIT4, TNFSF9, MAP2K6, TFPI2,
DUSP10, PTPN11, STAT6, TNFAIP3, HLA-G, RPS6KB1, HSPA5, CXCL12, MAP2K3, CDC20, RARA, CASP1, CDKN3, SULF1, DKK3, XRCC6, ACACA, YWHAE, FANCG, RANBP1, MAP2K2, CDK4, MMP2, ID1, BECN1,
FOS, FOXO1, CCN1, IGFBP3, CXCL1, UGT1A8, ITPR1, ITGA5, LDLR, MSMO1, EDNRB, CDA, HSPA1B, CEP57, SRC, TOP2B, SFN, SELL, CCL3, CHI3L1, F2R, VWF, NBN, CASP4, FANCD2,
PSMD12, TXNRD1, HLA-F, FBP1, HDAC2, RAD50, CTSB, IGF1, DHFR, RRM2B, SLC3A2, NOS2, ID2, IGFBP5, S100A9, GJA1, CAV1, CTSH, IGFBP7, PPARD, COL1A1, IGF1R, RPS6, NDUFS8, GATA3,
HSPA9, SAT1, CKAP2, CALR, PPARG, NUSAP1, POLA1, TNFSF11, RUNX2, RGS2, BUB1, H2BC5, TJP3, PSAT1, DFFA, SLC7A5, NLRP12, IFI6, PTCH1, MCM5, PTK2, ADD3, ATR, DNAJA1, PIK3CA,
ADM, ABCC4, MAP2K4, XAF1, PLK1, CCNG1, RFC3, SPP1, SIRT1, CEBPG, IFNG, KLHL24, ATF5, HMGB2, PTPRG, IL2, TSC22D3, MAPK9, SNX10, TRIB2, EFHD1, VAV3, FHL1, IL27RA, HDAC4,
AKAP12, HSPA8, SLC31A1, MTHFD2, ACSL3, CD40LG, NR3C1, GLI1, LGALS8, MAP1LC3B, SP3, GARS1, MAPK13, SGK1, SNCA, PHLDA1, FANCI, E2F3, PTTG1, KIF23, PIR, CSF2, KPNA2, MAF, SLC2A3,
BGLAP, PLAT, MKNK2, ERBB4, HCLS1, DBF4, GLIPR1, RIPK1, SLC16A1, TK1, MAD2L1, PLAUR, G6PD, TRIB3, CCNF, MSH6, CTH, TCF4, HMMR, NEDD9, MYB, FANCL, STAT1, ATF4, DDB2,
AGR2, KAT2B, DBN1, OPTN, UGT1A6, RELB, WEE1, SRGN, NIBAN1, EMP3, TRIM2, ARL6IP5, MPZL2, NOS3, CD14, LMNB1, S100A10, KLF6, TP73, PPM1D, SPARC, RARB, MAP3K1, FADS1, PRNP,
NR1I2, YES1, PMEL, NAIP, XRCC1, IFNB1, STC2, LAMC1, MMP3, EIF4E, CDK6, SQSTM1, RRAGD, ALDH1A1, IGFBP4, ALDOC, DNMT3B, AIFM1, COL1A2, TPD52L1, UMPS, PNRC1, TMSB4X, EP300, DUSP5,
DUSP1, BCL2A1, BORA, AHCYL1, PPIF, CKS2, XRCC3, ATG5, KDM4B, STK17A, S100A8, TST, GRB10, NQO2, PMP22, MCM4, CDC42, GSTA4, PDXK, TOB1, POR, BAG3, TIMP1, CXCL10, PROCR,
CEBPA, IRAK1, LHX2, ZMYND8, APOBEC3C, ULBP2, PAWR, SNAI2, CHUK, PIK3C2A, CRABP2, TDRD7, MCAM, FABP1, GADD45B, TSC2, KIF20A, FUCA1, SYNGR1, XRCC4, PLPP2, BTBD3, CXCL5, CYP26A1, S100P,
IRS1, KLF9, CDC25B, ATP1A1, SRXN1, TUBG1, MAP7, DIABLO, GSTT1, S100A4, ITGA2, ITGA2B, UGT1A10, NTRK2, ALAS2, H1-2, COL3A1, BCL3, EPHX1, TFPI, BHLHE40, GSN, IL24, MAPK10, G0S2,
MUC1, F12, ANKRD10, PML, FAM171A1, ME1, ATF2, HSPA4, EIF5A, RPL6, S100A11
